# Absent fifth toenail

Organism: Homo sapiens
Source: Human Phenotype Ontology gene annotations

Genes with this phenotype in their diseases (2):
- PIGF (phosphatidylinositol glycan anchor biosynthesis class F): onychodystrophy, osteodystrophy, impaired intellectual development, and seizures syndrome (OMIM:619356, 1/2)
- ARID1A (AT-rich interaction domain 1A): intellectual disability, autosomal dominant 14 (OMIM:614607, 3/3)

Identifier: HP:0200105
Synonyms: Missing fifth toenail
Parent terms: is a Absent toenail
